GO term: ubiquitin-dependent protein catabolic process via the N-end rule pathway
Species: Candidozyma auris
Database: Gene Ontology annotations
Description: The chemical reactions and pathways resulting in the breakdown of a protein or peptide covalently tagged with ubiquitin, via the N-end rule pathway. In the N-end rule pathway, destabilizing N-terminal residues (N-degrons) in substrates are recognized by E3 ligases (N-recognins), whereupon the substrates are linked to ubiquitin and then delivered to the proteasome for degradation.
Identifier: GO:0071596
Synonyms: ubiquitin-dependent protein breakdown via the N-end rule pathway; ubiquitin-dependent protein catabolism via the N-end rule pathway; ubiquitin-dependent protein degradation via the N-end rule pathway
Parent terms: is a proteasome-mediated ubiquitin-dependent protein catabolic process
Aspect: biological process
Evidence codes: IEA electronic annotation

Genes annotated directly (1):
- UBR2: acts upstream of or within, IEA
